Organism: Homo sapiens
Source: DSigDB
Evidence: PubChem bioassay activity

Targets (6):
- CYP1A2 (cytochrome P450 family 1 subfamily A member 2)
- CYP2C19 (cytochrome P450 family 2 subfamily C member 19): Potency 0.2512 uM
- CYP2C9 (cytochrome P450 family 2 subfamily C member 9): Potency 0.3162 uM
- CYP2D6 (cytochrome P450 family 2 subfamily D member 6 (gene/pseudogene)): Potency 10.0 uM
- TDP1 (tyrosyl-DNA phosphodiesterase 1): Potency 2.1136 uM; Potency 2.6609 uM
- TSHR (thyroid stimulating hormone receptor): Potency 15.8489 uM

Compound: CP 339818
